GO term: glucuronyl-galactosyl-proteoglycan 4-alpha-N-acetylglucosaminyltransferase activity
Species: Rattus norvegicus
Database: Gene Ontology annotations
Description: Catalysis of the reaction: 3-O-(beta-D-GlcA-(1->3)-beta-D-Gal-(1->3)-beta-D-Gal-(1->4)-beta-D-Xyl)-L-seryl-[protein] + UDP-N-acetyl-alpha-D-glucosamine = 3-O-(alpha-D-GlcNAc-(1->4)-beta-D-GlcA-(1->3)-beta-D-Gal-(1->3)-beta-D-Gal-(1->4)-beta-D-Xyl)-L-seryl-[protein] + H+ + UDP.
Identifier: GO:0001888
Parent terms: is a acetylglucosaminyltransferase activity
Aspect: molecular function
Evidence codes: IEA electronic annotation; ISO sequence orthology

Genes annotated directly (2):
- Extl2 (exostosin-like glycosyltransferase 2): enables, IEA; ISO
- Extl3 (exostosin-like glycosyltransferase 3): enables, IEA; ISO
